# first spliceosomal transesterification activity

Organism: Aspergillus nidulans FGSC A4
Source: Gene Ontology annotations
Aspect: molecular function
Evidence codes: IEA electronic annotation

Catalysis of the first transesterification reaction of spliceosomal mRNA splicing. The intron branch site adenosine is the nucleophile attacking the 5' splice site, resulting in cleavage at this position. In cis splicing, this is the step that forms a lariat structure of the intron RNA, while it is still joined to the 3' exon.

Genes annotated directly (1):
- ANIA_08001 (mRNA splicing protein YJU2): contributes to, IEA

Identifier: GO:0000384
Parent terms: is a catalytic activity, acting on RNA
